Lymph Node-cd4-positive Alpha-Beta T Cell
Homo sapiens, Enrichr library Tabula Sapiens

Set type: marker genes of a cell type
Resource: https://tabula-sapiens-portal.ds.czbiohub.org/

Genes (100):
RPS27, TXNIP, RPS4X, RPSA, RPLP0, RPLP1, RPL18, EEF1B2, RPS15A, RPL39, RPS3, RPL37A, RPL15, RPS16, RPS6, BTG1, RPS3A, RPL27A, MT-ND3, EIF1, RPL10A, RPS27A, RPL21, UBA52, RPS21,
NACA, RPL28, RPS11, MT-ND4, HSP90AA1, RPS28, RPL29, RPL26, JUND, ZFP36L2, CXCR4, MT-CYB, RPL27, RPL32, RPL5, MT-CO1, RPL23A, JUN, RPS2, EEF1A1, RPL3, TMSB10, KLF2, TMSB4X, EEF1D,
RPL18A, RPL30, RPLP2, RPL9, RPS5, RPL31, RPL38, RPL11, FTH1, RACK1, RPS7, PTMA, FTL, MT-CO2, RPL41, CD69, RPS9, RPS8, RPL36, TPT1, SRGN, RPL35, RPL7A, RPL8, RPL19,
RPL37, RPS24, RPL34, RPS25, RPL13A, MT-ATP6, B2M, RPS18, RPS20, RPL12, FAU, RPL35A, IL7R, RPS15, RPS19, RPS13, MT-CO3, RPL6, H3-3B, RPS29, RPL14, RPS14, TSC22D3, RPS23, FOS
